BL3977 (USP10)
Homo sapiens, Harmonizome dataset NURSA Protein Complexes

Set type: protein complex
Association: protein-protein complex associations by identification of protein in complex recovered using IP-MS
Measurement: protein complex by immuno-precipitation followed by mass spectrometry

Genes (303):
ARID2, RPA1, SFN, CEP170, CRBN, QKI, CDC5L, PCBP2, IWS1, MAD1L1, SNX3, RAD50, HNRNPA2B1, ACTG1, ENO3, PSMG1, CCT6A, IPO5, YWHAE, HELLS, POLR1C, PCMTD1, PATL1, TEDC2, ACTG2,
NUP155, XPO1, MMACHC, TOX4, G3BP2, TUBB, HNRNPM, RANGAP1, PBRM1, FIP1L1, CDC7, POLDIP3, SMC3, CCT4, TUBB7P, PSMC6, EXOSC6, MSH6, EEF1G, RCOR1, TARDBP, EEF1A1, HSP90AB1, MATR3, YWHAQ,
G3BP1, SMARCC2, TPR, UBE2Z, GTF3C3, HSPA1B, EIF4A3, GTF3C1, FUBP1, DDX46, CKAP5, HYDIN, UBA5, PARP1, ENO1, PSMD14, C9orf163, ACTL6A, MTBP, API5, BYSL, SMARCC1, AHSA1, LAS1L, NACA,
WDR82, EXOSC4, RCN1, FKBP15, HSPA8, HCFC1, SNRPE, SFPQ, PCBP3, LRRC40, SMC1A, RPL8, SMARCA4, TRIP13, CNOT11, PUF60, ZC3HC1, ARFGAP2, KIF22, EEF1D, MED20, TPI1, NAT10, SF3B3, TOP2B,
EEF1A2, HDAC1, EIF2S1, MTA2, HSPA2, SP1, RBM39, EHMT1, TUBA1C, HNRNPU, DDIT4, HNRNPA1, SKP1, ANLN, INTS3, TUBB6, KPNA2, USP8, PGK1, RAD51AP1, CCT3, WDR36, ATXN10, TOPBP1, ETS2,
XRCC6, TOP2A, HSPA1L, DDX3Y, CIMAP1B, DCD, TADA3, FLG2, BARD1, NELFE, NCAPD3, RRM2, DIDO1, ECT2, RPA2, DCAF1, NUP93, TPX2, DDB1, RPRD2, PRDX6, DKC1, CNOT9, NUP43, NUP133,
NUMA1, U2AF1, CDH11, CYP24A1, DDX39A, RXRB, EIF4A1, CHD8, IQGAP1, KIFC1, RIF1, ILF2, RPL13, DDX52, RBBP5, POLR3D, SBNO1, CTNND1, PRPF19, TUBB4B, GCN1, MSH2, PTBP1, KNSTRN, SPACA7,
PLEC, PRDX1, MOB1A, DDX17, CCT2, NPM1, KCNK12, TRIM27, GAPDH, HSPD1, RUVBL2, CCT7, CLASP2, GTF2I, PTGER3, UBL4A, HDAC2, DSP, PFKP, NOLC1, RACGAP1, PPIA, PDS5A, SHCBP1, NUCLEOLIN,
DDX19A, TKT, ELAVL1, PSMA5, YWHAZ, YWHAB, USP10, ACTR2, NFATC2IP, HNRNPK, CNOT7, TXN, DDX5, PCBP1, DSG1, EBNA1BP2, TTK, RFC2, RPS3, TICRR, EXOSC2, FANCI, HNRNPLL, NELFCD, CHD4,
DNM2, KIF23, MKI67, NONO, CLASP1, RAVER1, RFC3, CHD5, SKIC2, RPS8, PHGDH, SNRPD3, RUVBL1, HSPA6, FRYL, TCOF1, HSPA5, PHF10, LYZ, PSME3, UBA52, H1-6, RPL11, SAMHD1, HDLBP,
RFC5, SHC1, TUBB2A, BUB3, CNOT1, YWHAG, ARHGEF7, HNRNPF, SEPTIN2, CCAR2, EIF4A2, WIZ, UBR5, CCAR1, SCAF8, SHOC2, NELFA, POLD2, RFC4, SMC2, TGIF2, FEN1, SMARCB1, KHDRBS1, DMAP1,
MBD3, HSP90AA1, HSPB1, BLM, GTF3C4, SMC4, GATAD2B, WAPL, WRNIP1, ZNF148, NDRG1, EFHD2, LMNA, KIF2C, SLC4A1AP, SMARCE1, HLTF, ST13, WDR5, MTPN, RBBP7, NBN, DYNLL2, C12orf57, TUBA3E,
EIF4H, FLNA, EIF3F
